Organism: Saccharomyces cerevisiae
Source: YeastEnrichr library GO Biological Process 2018
Set type: genes annotated to a Gene Ontology biological process

Genes (19):
AIP1, ASK1, BIM1, BNI1, BNR1, DAD1, DAD2, DAD3, DAD4, DAM1, DUO1, HSK3, LAS17, NAP1, RHO5, SPC19, SPC34, SRV2, TWF1

Gene list: positive regulation of supramolecular fiber organization (GO:1902905)
